ARA DMAP
Homo sapiens, Probes & Drugs

Targets (4):
- GAA (alpha glucosidase): biochemical pActivity 4.95
- HTT (huntingtin): biochemical pActivity 5.35
- LMNA (lamin A/C): biochemical pActivity 5.0
- SMN1 (survival of motor neuron 1, telomeric): biochemical pActivity 5.25
